myositis fibrosa
Homo sapiens, Harmonizome dataset DISEASES Text-mining Gene-Disease Association Evidence Scores

Set type: disease
Association: gene-disease associations from automated text-mining of biomedical literature
Measurement: association by text-mining

Genes (12):
- IL12B (interleukin 12B)
- GAP43 (growth associated protein 43)
- MYD88 (MYD88 innate immune signal transduction adaptor)
- IL17A (interleukin 17A)
- TLR9 (toll like receptor 9)
- PIK3C2A (phosphatidylinositol-4-phosphate 3-kinase catalytic subunit type 2 alpha)
- CD80 (CD80 molecule)
- MB (myoglobin)
- TLR2 (toll like receptor 2)
- CD86 (CD86 molecule)
- TLR4 (toll like receptor 4)
- SMUG1 (single-strand-selective monofunctional uracil-DNA glycosylase 1)
